diamine N-acetyltransferase activity
Homo sapiens, Gene Ontology annotations

Catalysis of the reaction: an alkane-alpha,omega-diamine + acetyl-CoA = an N-acetylalkane-alpha,omega-diamine + CoA + H+.

Identifier: GO:0004145
Synonyms: diamine acetyltransferase activity
Parent terms: is a N-acetyltransferase activity
Aspect: molecular function
Evidence codes: EXP inferred from experiment; IBA biological aspect of ancestor; IDA direct assay; IEA electronic annotation; TAS traceable author statement

Genes annotated directly (4):
- KAT2B (lysine acetyltransferase 2B): enables, IEA
- SAT1 (spermidine/spermine N1-acetyltransferase 1): enables, IDA PMID:15283699; EXP PMID:16455797; EXP PMID:17516632; TAS PMID:1985966; 3 more
- SAT2 (spermidine/spermine N1-acetyltransferase family member 2): enables, IDA PMID:12803540
- SATL1 (spermidine/spermine N1-acetyl transferase like 1): enables, IBA; IEA

Shown not to apply (1):
- SAT2 : enables, IDA PMID:15283699
